GO term: vasoconstriction
Species: Xenopus laevis
Database: Gene Ontology annotations
Description: A decrease in the diameter of blood vessels, especially arteries, due to constriction of smooth muscle cells that line the vessels, and usually causing an increase in blood pressure.
Identifier: GO:0042310
Synonyms: negative regulation of blood vessel size
Parent terms: is a blood vessel diameter maintenance
Aspect: biological process
Evidence codes: IEA electronic annotation

Genes annotated directly: acts upstream of or within, IEA (15):
- bdkrb2.L (bradykinin receptor B2 L homeolog)
- bdkrb2.S (bradykinin receptor B2 S homeolog)
- ednra.L (endothelin receptor type A L homeolog)
- ednra.S (endothelin receptor type A S homeolog)
- ednrb.L (endothelin receptor type B L homeolog)
- ednrb.S (endothelin receptor type B S homeolog)
- ednrb2.L (endothelin receptor B subtype 2 L homeolog)
- ednrb2.S (endothelin receptor B subtype 2 S homeolog)
- htr1b.L (5-hydroxytryptamine (serotonin) receptor 1B, G protein-coupled L homeolog)
- htr1b.S (5-hydroxytryptamine (serotonin) receptor 1B, G protein-coupled S homeolog)
- htr1d.S (5-hydroxytryptamine (serotonin) receptor 1D, G protein-coupled S homeolog)
- htr2b.L (5-hydroxytryptamine (serotonin) receptor 2B, G protein-coupled L homeolog)
- htr7.L (5-hydroxytryptamine (serotonin) receptor 7, adenylate cyclase-coupled.L)
- htr7l.L (5-hydroxytryptamine (serotonin) receptor 7, adenylate cyclase-coupled like L homeolog)
- htr7l.S (5-hydroxytryptamine (serotonin) receptor 7, adenylate cyclase-coupled like S homeolog)
